Organism: Homo sapiens
Source: Harmonizome dataset GeneRIF Biological Term Annotations
Set type: biological term
Association: gene-biological term associations from literature-supported statements describing functions of genes
Measurement: association by literature curation

Genes (2853):
A2M, AADAC, ABCA1, ABCA17P, ABCA3, ABCA4, ABCB1, ABCB11, ABCC1, ABCC2, ABCC3, ABCC4, ABCC5, ABCC6, ABCD1, ABCD2, ABCG1, ABCG2, ABCG5, ABCG8, ABI1, ABL1, ABO, ABRAXAS1, ACE,
ACE2, ACHE, ACKR3, ACLY, ACOT12, ACP5, ACSL1, ACTA1, ACTB, ACTG1, ACTN2, ACTN3, ACTN4, ACVR1C, ACYP2, ADAM15, ADAM17, ADAM33, ADAM8, ADAMTS1, ADAMTS13, ADAMTS15, ADAMTS2, ADAMTS4, ADAMTS5,
ADAMTS9, ADCY1, ADCY6, ADCY8, ADCYAP1, ADD1, ADGRB1, ADGRG1, ADGRV1, ADIPOQ, ADIPOR1, ADIPOR2, ADM, ADORA1, ADORA2A, ADORA2B, ADRA1A, ADRA2B, ADRB1, ADRB2, ADRB3, AFAP1L2, AFP, AFTPH, AGER,
AGO1, AGO2, AGT, AGTR1, AGTR2, AGXT, AHCYL1, AHNAK, AHRR, AHSG, AICDA, AIF1, AIM2, AIRE, AK1, AKAP5, AKR1B15, AKR1D1, AKT1, AKT1S1, ALB, ALCAM, ALDH1A1, ALDH1B1, ALDH2,
ALDH3A2, ALG8, ALK, ALKBH3, ALMS1, ALOX12, ALOX15, ALOX5, ALOX5AP, ALPL, AMFR, AMH, AMOT, AMOTL1, AMOTL2, AMPD1, ANGPT1, ANGPT2, ANGPTL4, ANK1, ANK3, ANKK1, ANKRD1, ANKRD13C, ANKS3,
ANKS6, ANO1, ANO5, ANO6, ANOS1, ANPEP, ANXA1, ANXA10, ANXA2, ANXA3, ANXA6, APBB1, APC, APCS, APEX1, APLP1, APLP2, APOA1, APOA2, APOA5, APOB, APOBEC3A, APOBEC3C, APOBEC3F, APOBEC3G,
APOC1, APOC3, APOD, APOE, APOH, APOL1, APOM, APP, APPL1, APPL2, APTX, AQP11, AQP12A, AQP2, AQP3, AQP4, AQP5, AR, ARAP1, ARF6, ARFGAP1, ARFGEF1, ARHGAP35, ARHGAP45, ARHGDIA,
ARHGDIB, ARHGEF11, ARHGEF16, ARHGEF25, ARHGEF6, ARHGEF9, ARL1, ARL4A, ARL4C, ARL4D, ARMS2, ARNT, ARR3, ARRB1, ARRB2, AS3MT, ASAP1, ASF1B, ASIC1, ASIC3, ASPH, ASPN, ASS1, ATAD2, ATF2,
ATF3, ATF4, ATF6, ATM, ATN1, ATOH7, ATP13A2, ATP1A1, ATP2A1, ATP2A2, ATP5MC1, ATP6AP2, ATP7B, ATR, ATXN1, ATXN1L, ATXN2, ATXN3, AURKA, AURKB, AURKC, AVIL, AVP, AXL, AZIN1,
B2M, BACE1, BACH1, BAG1, BAG6, BAK1, BANF1, BAP1, BARD1, BAX, BAZ1B, BBC3, BBS10, BBS12, BCAR1, BCDIN3D, BCHE, BCL11A, BCL11B, BCL2, BCL2L1, BCL2L10, BCL2L11, BCL2L12, BCL2L13,
BCL6, BCL9, BCO1, BCR, BDKRB1, BDKRB2, BDNF, BECN1, BEST1, BEST2, BEST3, BEST4, BET1, BGLAP, BGN, BHLHE40, BID, BIRC2, BIRC3, BIRC5, BIRC7, BLM, BLVRA, BMAL1, BMI1,
BMP15, BMP2, BMP4, BMP5, BMP6, BMP7, BMPR1A, BMPR1B, BMPR2, BMX, BNIP2, BOC, BPGM, BPIFA2, BRAF, BRCA1, BRCA2, BRD4, BSG, BST2, BUB1, BUB1B, C1QA, C1QB, C1QBP,
C1QC, C1QTNF1, C3, C3AR1, C4BPB, C5, CA9, CABP1, CACNA1C, CACNA1H, CACNA1S, CACNA2D1, CADM1, CALB2, CALCA, CALCOCO2, CALCR, CALCRL, CALM1, CAMK2D, CAMK4, CAMP, CAPN1, CAPN2, CAPN3,
CAPRIN2, CARD8, CARD9, CASC16, CASP1, CASP10, CASP2, CASP3, CASP5, CASP6, CASP7, CASP8, CASP8AP2, CASP9, CASQ2, CASR, CASZ1, CAT, CAV1, CAV2, CBFB, CBL, CBR1, CBS, CBX1,
CBX5, CBX7, CC2D1A, CC2D1B, CCDC6, CCKBR, CCL1, CCL11, CCL17, CCL2, CCL20, CCL22, CCL25, CCL3, CCL4, CCL5, CCL7, CCN1, CCN2, CCN3, CCN6, CCNA1, CCNA2, CCND1, CCND2,
CCND3, CCNE1, CCNG1, CCNK, CCNT1, CCNT2, CCR10, CCR2, CCR4, CCR5, CCR6, CCR7, CCR9, CD14, CD163, CD1C, CD1D, CD1E, CD2, CD200, CD209, CD22, CD24, CD244, CD27,
CD274, CD276, CD28, CD34, CD36, CD38, CD4, CD40, CD40LG, CD44, CD46, CD47, CD5, CD55, CD59, CD63, CD69, CD70, CD80, CD81, CD86, CD8A, CD9, CD99, CDA,
CDC20, CDC25A, CDC25C, CDC42, CDH1, CDH11, CDH2, CDK1, CDK19, CDK2, CDK4, CDK5, CDK5R1, CDK5R2, CDK5RAP3, CDK7, CDK8, CDK9, CDKL5, CDKN1A, CDKN1B, CDKN1C, CDKN2A, CDKN2B, CDKN2B-AS1,
CDKN2C, CDT1, CDX1, CDX2, CEACAM1, CEACAM5, CEACAM6, CEACAM8, CEBPA, CEBPB, CEBPE, CEL, CENPS, CEP290, CERS1, CERS2, CERS5, CERT1, CETP, CFB, CFD, CFH, CFHR1, CFI, CFLAR,
CFTR, CGA, CGB3, CGN, CHAD, CHAT, CHD1, CHD4, CHD7, CHEK1, CHEK2, CHFR, CHGA, CHGB, CHIA, CHIT1, CHM, CHMP2A, CHMP3, CHMP4A, CHMP4C, CHN1, CHN2, CHRD, CHRM1,
CHRNA3, CHRNA5, CHRNA6, CHRNB2, CHRNB3, CHRNB4, CHRNE, CHUK, CIB1, CIDEA, CIDEC, CKB, CKS2, CLCA1, CLCN1, CLDN1, CLDN18, CLDN3, CLDN4, CLDN5, CLDN6, CLDN7, CLEC11A, CLEC4M, CLEC7A,
CLECL1, CLGN, CLIC1, CLIC4, CLIP1, CLN5, CLN8, CLOCK, CLPTM1L, CLSPN, CLTC, CLU, CMA1, CNKSR2, CNNM4, CNOT6, CNOT9, CNP, CNR1, CNR2, CNTNAP2, COL12A1, COL14A1, COL16A1, COL1A1,
COL25A1, COL2A1, COL3A1, COL4A1, COL4A4, COL4A5, COL4A6, COL7A1, COMP, COMT, COPS8, CORIN, CORO1C, COX5B, CPB2, CPD, CPS1, CR1, CR2, CRABP2, CRADD, CRB1, CRBN, CREB1, CREBBP,
CREM, CRH, CRHR1, CRHR2, CRK, CRKL, CRP, CRTC2, CRY1, CRY2, CRYAA, CRYAB, CRYGB, CRYGD, CSF1, CSF1R, CSF2, CSF2RA, CSF3, CSNK2A1, CSNK2A2, CSPG4, CSPP1, CST3, CST6,
CSTB, CTAG2, CTBP2, CTCF, CTLA4, CTNNB1, CTNNBIP1, CTNND1, CTNND2, CTR9, CTSA, CTSB, CTSC, CTSD, CTSG, CTSH, CTSK, CTSL, CTSS, CTSV, CTTN, CUL1, CUL3, CWC22, CX3CL1,
CX3CR1, CXADR, CXCL1, CXCL10, CXCL11, CXCL12, CXCL13, CXCL14, CXCL16, CXCL5, CXCL6, CXCL8, CXCL9, CXCR1, CXCR2, CXCR3, CXCR4, CYB5R3, CYBA, CYBB, CYBRD1, CYGB, CYP11A1, CYP11B2, CYP17A1,
CYP19A1, CYP1A1, CYP1A2, CYP1B1, CYP21A2, CYP27B1, CYP2A6, CYP2C19, CYP2C9, CYP2D6, CYP2E1, CYP2F1, CYP3A4, CYP3A5, CYP4F2, CYTH1, CYTH2, D6S207E, DAB1, DAB2, DAB2IP, DAG1, DAOA, DAPK2, DAZ1,
DAZ2, DAZ3, DAZ4, DCK, DCLRE1A, DCLRE1B, DCN, DCT, DCTN1, DCX, DDB1, DDIT3, DDIT4, DDRGK1, DDX21, DDX39A, DDX39B, DDX3X, DDX6, DEFA1, DEFA1B, DEFA3, DEFA5, DEFB1, DEFB103B,
DEFB126, DEFB4A, DEK, DERL2, DES, DGAT1, DGAT2, DGCR6, DGKD, DHPS, DHX15, DIABLO, DIAPH1, DIAPH3, DICER1, DIO2, DIO3, DISC1, DKC1, DLK1, DLL1, DLL3, DLL4, DLX2, DLX3,
DLX5, DLX6, DMD, DMPK, DNAJA3, DNAJB9, DNAJC10, DNAJC5, DNAL1, DNM1, DNM3, DNMT1, DNMT3A, DNMT3B, DOCK2, DOCK8, DOCK9, DOT1L, DPP4, DPP9, DRD1, DRD2, DRD4, DRD5, DROSHA,
DSC3, DSCAM, DSCAML1, DSG1, DSG4, DTNA, DTNBP1, DTX1, DTX2, DTX3, DTX3L, DUOX1, DUOX2, DUSP6, DUX4L1, DVL1, DYNC1I1, DYNLT1, DYRK1A, E2F1, EBF1, EBP, ECE1, ECE2, EDAR,
EDIL3, EDN1, EEA1, EEF1A1, EEF2, EFNA1, EFNA2, EFNA3, EFNB1, EFNB2, EGF, EGFL7, EGFR, EGLN1, EGLN2, EGLN3, EGR1, EHMT2, EI24, EIF2A, EIF2AK2, EIF4A3, EIF4E, EIF4EBP1, EIF4G1,
ELANE, ELAVL1, ELK1, ELMO1, ELN, EMD, EMILIN1, EMP2, EMP3, ENDOG, ENG, ENO2, ENPP1, ENPP3, ENTPD1, EOMES, EP300, EPAS1, EPCAM, EPHA1, EPHA2, EPHB2, EPHB3, EPHB4, EPHB6,
EPM2A, EPO, ERAP1, ERBB2, ERBB3, ERBB4, ERCC1, ERCC2, ERCC3, ERCC4, ERCC5, ERCC6, ERG, ERLEC1, ERRFI1, ERVW-1, ERVW-2, ESPL1, ESPN, ESR1, ESR2, ESRRA, ESRRG, ETS1, ETS2,
ETV1, ETV4, ETV5, ETV6, EWSR1, EXOC7, EYS, EZH2, EZR, F10, F11, F11R, F12, F13A1, F13B, F2, F2R, F2RL1, F2RL2, F3, F5, F7, F8, FABP2, FABP4,
FABP5, FABP7, FADS1, FADS2, FANCC, FANCD2, FANCI, FANCM, FAP, FARS2, FAS, FASLG, FBLN1, FBLN2, FBLN5, FBN1, FBN2, FBXO32, FBXW7, FCER2, FCGR1A, FCGR2A, FCGR2B, FCGR3A, FCGRT,
FCN2, FCN3, FCRL4, FCRLA, FDX1, FDXR, FECH, FEZ1, FFAR2, FFAR3, FGA, FGB, FGF1, FGF10, FGF17, FGF19, FGF2, FGF23, FGF3, FGF4, FGF7, FGF8, FGFR1, FGFR2, FGFR3,
FGFR4, FGG, FH, FHIT, FIG4, FIRRM, FIS1, FKBP1A, FKBP1B, FKBP2, FKBP4, FKBP5, FLG, FLI1, FLNA, FLNC, FLT1, FLT3, FLT4, FMO3, FMR1, FN1, FOLH1, FOLR1, FOS,
FOSB, FOXA1, FOXA3, FOXC1, FOXG1, FOXL2, FOXM1, FOXO1, FOXO3, FOXO4, FOXP1, FOXP3, FPR1, FRAS1, FSCN1, FSHR, FST, FSTL3, FTH1, FTL, FTMT, FTO, FUS, FUT1, FUT2,
FXYD2, FXYD3, FXYD5, FYB1, FYN, FZD4, FZD6, G6PC3, G6PD, GABBR1, GABRA1, GABRA2, GABRB3, GABRG2, GAD2, GADD45A, GADD45G, GAL, GALNT3, GALR1, GALR2, GALR3, GALT, GARS1, GAS6,
GATA1, GATA2, GATA3, GATA4, GATA5, GBA1, GBP1, GCG, GCK, GCKR, GCLC, GCLM, GDA, GDF15, GDF2, GDF9, GDI1, GDNF, GET3, GFAP, GFI1, GGCX, GGT1, GH1, GHR,
GHRH, GHRHR, GHRL, GHSR, GJA1, GJA3, GJB1, GJB2, GJB6, GJC1, GKN2, GLA, GLB1, GLG1, GLIPR1, GLRA1, GLRA2, GLRB, GLS, GNA15, GNAI1, GNAI2, GNAO1, GNAQ, GNAS,
GNAS-AS1, GNAT3, GNB3, GNE, GNLY, GNRH1, GNRH2, GNRHR, GOLPH3, GOLPH3L, GP1BA, GP1BB, GP5, GP9, GPA33, GPAT3, GPAT4, GPC1, GPD1, GPHN, GPNMB, GPR143, GPR35, GPR55, GPRASP1,
GPX1, GPX2, GREM1, GRIN1, GRK2, GRK5, GRM1, GRM3, GRN, GRP, GRPR, GSK3B, GSN, GSTA1, GSTA2, GSTM1, GSTP1, GSTT1, GTF2H4, GTF2I, GTF2IRD2, GTPBP3, GUCA1A, GUCY2F, GYPA,
GZMB, H1-5, H19, H2AX, H3-4, H3C6, HAMP, HAPLN1, HAVCR1, HAVCR2, HBA1, HBA2, HBB, HBE1, HBEGF, HBZ, HCFC1, HCN4, HCRT, HCST, HDAC1, HDAC10, HDAC3, HDAC4, HDAC5,
HDAC7, HERC2, HESX1, HEXB, HFE, HFM1, HGF, HIC1, HIF1A, HIF1AN, HIP1, HIP1R, HJV, HK2, HLA-A, HLA-B, HLA-DQA1, HLA-DQB1, HLA-DRB1, HLA-DRB3, HLA-E, HLA-G, HMG20B, HMGA2, HMGB1,
HMOX1, HNF1A, HNF1A-AS1, HNF1B, HNF4A, HNMT, HNRNPA1, HNRNPD, HNRNPK, HOTAIR, HOXA13, HOXB5, HOXB7, HP, HPGD, HPRT1, HPSE, HRAS, HRG, HRH1, HRH3, HS6ST1, HS6ST2, HSD11B1, HSD11B2,
HSD17B1, HSD17B7, HSD3B1, HSF1, HSP90AA1, HSPA1A, HSPA4, HSPA5, HSPA8, HSPA9, HSPB1, HSPB2, HSPB8, HSPD1, HSPE1, HSPG2, HSPH1, HTATIP2, HTR2A, HTR3A, HTR4, HTRA1, HTRA2, HTT, IAPP,
ICAM1, ICAM3, ICOS, ID1, IDE, IDH1, IDH2, IDO1, IFIH1, IFIT1, IFIT2, IFITM1, IFITM2, IFITM3, IFNAR1, IFNAR2, IFNB1, IFNG, IFNGR1, IFNGR2, IFNL1, IFNL2, IFNL3, IFNLR1, IFRD1,
IFRD2, IGF1, IGF1R, IGF2, IGF2BP3, IGF2R, IGFBP1, IGFBP2, IGFBP3, IGFBP5, IGFBP6, IGFBP7, IGH, IGLV@, IGSF8, IHH, IK, IKBKB, IKBKE, IKBKG, IKZF1, IKZF2, IKZF3, IL10, IL11,
IL12B, IL13, IL13RA2, IL15, IL15RA, IL16, IL17A, IL17RD, IL18, IL18R1, IL19, IL1B, IL1RN, IL2, IL21, IL21R, IL22, IL23A, IL23R, IL24, IL27, IL2RA, IL2RB, IL3, IL31,
IL32, IL33, IL34, IL4, IL4I1, IL4R, IL5, IL6, IL6R, IL7R, IL9, ILF3, IMPDH2, INHA, INHBA, INHBB, INO80, INPP5B, INS, INSL3, INSR, IQSEC1, IRAK1, IRAK4, IREB2,
IRF1, IRF5, IRF8, IRS1, IRS2, ISG15, ITCH, ITGA2B, ITGA3, ITGA4, ITGA5, ITGA6, ITGA9, ITGAE, ITGAL, ITGAM, ITGAV, ITGAX, ITGB1, ITGB2, ITGB3, ITGB4, ITGB5, ITGB7, ITIH2,
ITPR2, ITSN1, JAG1, JAG2, JAK1, JAK2, JCHAIN, JDP2, JUN, JUNB, JUND, JUP, KAT2A, KAT2B, KCNA3, KCND2, KCND3, KCNE2, KCNE3, KCNH2, KCNH6, KCNH7, KCNIP1, KCNIP2, KCNIP3,
KCNIP4, KCNJ10, KCNJ11, KCNJ15, KCNJ2, KCNJ5, KCNJ9, KCNK9, KCNMB1, KCNMB2, KCNN3, KCNQ1, KCNQ2, KDM1A, KDM5A, KDM6A, KDR, KEAP1, KHDC3L, KHDRBS1, KHSRP, KIF13A, KIF18A, KIF21A, KIF4A,
KIF5B, KIF9, KIFC1, KIFC3, KIR2DL1, KIR2DL2, KIR2DL3, KIR2DL4, KIR2DS1, KIR2DS2, KIR2DS3, KIR3DL1, KISS1, KISS1R, KIT, KITLG, KL, KLC4, KLF1, KLF12, KLF13, KLF16, KLF4, KLF6, KLHDC1,
KLHDC3, KLK10, KLK12, KLK14, KLK2, KLK3, KLK4, KLKB1, KLRG1, KLRK1, KMT2A, KMT2C, KMT2D, KMT5B, KMT5C, KPNA1, KPNA2, KPNA6, KPNB1, KRAS, KRIT1, KRT14, KRT15, KRT19, KRT5,
KRT6A, KRT9, L1CAM, L3MBTL1, LAMA4, LAMA5, LAMB1, LAMC1, LAMC2, LAMTOR5, LAPTM5, LAT, LATS1, LATS2, LCAT, LCK, LCN2, LDLR, LDLRAP1, LECT2, LEF1, LEMD3, LEP, LEPR, LGALS1,
LGALS3, LGALS7, LGR5, LHCGR, LHX3, LIF, LILRB1, LILRB2, LILRB4, LIN28A, LIN28B, LINCMD1, LIPC, LIPE, LMAN1, LMNA, LMNB1, LMO2, LOX, LOXL1, LOXL2, LPA, LPAR2, LPCAT1, LPCAT2,
LPL, LPP, LRAT, LRP5, LRP6, LRP8, LRRC26, LRRC32, LRRK1, LRRK2, LTA, LTB, LTB4R, LTB4R2, LTC4S, LY9, LYN, LZTS1, MAGEA3, MAGEB16, MAGEC1, MAOA, MAOB, MAP1LC3A, MAP1LC3B,
MAP2, MAP2K1, MAP2K2, MAP2K4, MAP2K6, MAP3K1, MAP3K2, MAP3K5, MAP3K7, MAP3K8, MAP4, MAPK1, MAPK10, MAPK11, MAPK14, MAPK3, MAPK7, MAPK8, MAPKAPK2, MAPRE2, MAPT, MARCKS, MARK2, MARK3, MASP1,
MBD1, MBL2, MBNL1, MBNL2, MBP, MC1R, MC4R, MCAM, MCL1, MCM2, MCM3, MCM4, MCM6, MCM7, MCU, MDC1, MDFI, MDK, MDM2, MDM4, MECOM, MECP2, MED1, MED12, MED25,
MEF2A, MEFV, MEG3, MEIS2, MEIS3, MELK, MELTF, MEN1, MERTK, MET, METAP2, MFAP2, MFAP5, MFF, MFGE8, MFN2, MGAM, MGC16025, MGMT, MIAT, MICA, MICAL1, MICB, MICU1, MIR100,
MIR103A1, MIR124-1, MIR1247, MIR125B1, MIR126, MIR128-2, MIR130A, MIR137, MIR138-1, MIR141, MIR142, MIR145, MIR146A, MIR146B, MIR149, MIR155, MIR17HG, MIR181A1, MIR182, MIR185, MIR196A2, MIR199A1, MIR19A, MIR200A, MIR200B,
MIR200C, MIR203A, MIR21, MIR221, MIR222, MIR223, MIR224, MIR23A, MIR24-1, MIR25, MIR27B, MIR29A, MIR31, MIR32, MIR320A, MIR342, MIR34A, MIR34B, MIR34C, MIR429, MIR494, MIR499A, MIR548D1, MIR548D2, MIR571,
MIR613, MIR652, MIR941-1, MIR96, MIR98, MIRLET7A1, MKI67, MLANA, MLH1, MMAA, MMAB, MMACHC, MME, MMP1, MMP10, MMP11, MMP12, MMP13, MMP14, MMP17, MMP19, MMP2, MMP26, MMP3, MMP7,
MMP8, MMP9, MMUT, MN1, MOCOS, MOCS1, MOCS2, MOG, MORF4L1, MOV10, MPG, MPO, MRC1, MRE11, MRPS16, MRPS5, MRTFA, MSH2, MSH4, MSH5, MSN, MSRA, MSTN, MT2A, MTARC1,
MTARC2, MTDH, MTHFD1, MTHFR, MTM1, MTMR2, MTMR3, MTNR1A, MTNR1B, MTOR, MTRR, MTTP, MUC1, MUC16, MUC2, MUC4, MUC5AC, MUC6, MUSK, MUTYH, MVK, MVP, MX1, MYBPC3, MYC,
MYCN, MYD88, MYEOV, MYH7, MYH7B, MYH9, MYO18A, MYO1C, MYOC, MYOG, MYOT, MYRIP, NACC1, NAIP, NAMPT, NANOG, NANOGP8, NAPSA, NAT1, NAT2, NAXD, NBN, NBR1, NCAM1, NCF4,
NCK2, NCOA1, NCOA3, NCOA4, NCOA6, NCOR1, NCR1, NCR2, NDE1, NDP, NDRG1, NEB, NECAP2, NECTIN1, NEDD4, NEDD8, NEFH, NEK6, NEK7, NELL2, NES, NET1, NEU1, NEU3, NEWENTRY,
NF1, NF2, NFASC, NFATC1, NFATC2, NFE2L2, NFIX, NFKB1, NFKB2, NFKBIA, NGF, NGFR, NHEJ1, NHERF2, NHLRC1, NISCH, NKD2, NKX2-1, NKX2-5, NKX3-1, NLGN4X, NLRP1, NLRP3, NLRP5, NLRP7,
NOBOX, NOD1, NOD2, NOG, NOM1, NOS1, NOS2, NOS3, NOTCH1, NOTCH2, NOTCH3, NOTCH4, NOX1, NOX4, NOX5, NPC1L1, NPFFR2, NPHS1, NPHS2, NPM1, NPPB, NPR1, NPR2, NPR3, NPSR1,
NPTX2, NPY, NPY1R, NPY2R, NQO1, NR0B1, NR0B2, NR1D1, NR1H2, NR1H3, NR1H4, NR1I2, NR2C2, NR2E1, NR2F1, NR3C1, NR3C2, NR4A1, NR4A2, NRAS, NRBF2, NRF1, NRG1, NRIP1, NRN1,
NRN1L, NRP1, NRP2, NSD2, NSD3, NSDHL, NSF, NSFL1C, NTF3, NTF4, NTHL1, NTM, NTN1, NTN4, NTRK1, NTRK2, NTRK3, NTS, NUCLEOLIN, NUDT21, NUDT5, NUP153, NUP214, NUP62, NUP98,
OAZ1, OCA2, ODC1, OGG1, OLFM4, OLFML2A, OLR1, OPCML, OPN1LW, OPN1MW, OPN1SW, OPRD1, OPRM1, ORAI1, ORAI2, ORM1, OS9, OSM, OTOF, OTX2, OXCT1, OXR1, OXSR1, OXT, OXTR,
P2RX1, P2RX4, P2RX7, P2RY11, PABPC1, PACS1, PACS2, PADI4, PAF1, PAH, PAK1, PAK2, PALB2, PALLD, PANX1, PANX3, PAPPA, PARD3, PARK7, PARP1, PARPBP, PAX3, PAX4, PAX5, PAX6,
PAX7, PAX8, PBOV1, PBX2, PCA3, PCBP1, PCBP3, PCCA, PCDH15, PCMT1, PCNA, PCSK1N, PCSK9, PDC, PDCD1, PDCD5, PDCD6, PDCD6IP, PDE4A, PDE4B, PDGFA, PDGFRA, PDGFRB, PDIA4, PDIA6,
PDPK1, PDPN, PDS5B, PEBP1, PECAM1, PELI1, PER1, PER2, PER3, PEX5L, PF4, PFN1, PGF, PGR, PGRMC1, PHF2, PHF8, PHOX2B, PI3, PIAS1, PIAS3, PIBF1, PIDD1, PIK3C2A, PIK3CA,
PIK3CB, PIK3CG, PIK3R1, PIKFYVE, PIM1, PIM3, PIN1, PINK1, PINX1, PIP, PIR, PITX2, PIWIL1, PKD1, PKD1L2, PKD1L3, PKD2, PKM, PKP2, PLA2G1B, PLA2G2A, PLA2G4A, PLA2G6, PLA2G7, PLAG1,
PLAT, PLAU, PLAUR, PLD1, PLEKHA1, PLEKHA8, PLEKHM1, PLG, PLK1, PLK2, PLOD2, PLP1, PLPP1, PLPP2, PLPP3, PLS3, PLSCR1, PLTP, PLXNA1, PLXND1, PMEL, PML, PMP22, PMS2, POLA1,
POLB, POLD1, POLD2, POLD3, POLE, POLH, POLI, POLK, POLR2M, POMC, POMP, PON1, PON2, PON3, POR, POU5F1, PPA1, PPARA, PPARD, PPARG, PPARGC1B, PPBP, PPIA, PPIL1, PPM1A,
PPP1R10, PPP2CA, PPP2R1A, PPP2R5A, PPP2R5E, PRB2, PRDM1, PRDM16, PRDM2, PRDM5, PRDM9, PRDX1, PRDX2, PRDX3, PRDX5, PREP, PREX1, PRF1, PRICKLE2, PRKAA1, PRKAG3, PRKAR1A, PRKAR2A, PRKCA, PRKCB,
PRKCD, PRKCE, PRKCQ, PRKCZ, PRKD1, PRKDC, PRKN, PRL, PRLR, PRMT1, PRMT5, PRND, PRNP, PROCR, PROK1, PROK2, PROKR1, PROKR2, PROM1, PROZ, PRP4K, PRPF31, PRPF6, PRRT2, PRSS22,
PRSS3P2, PRTN3, PRUNE2, PSCA, PSEN1, PSIP1, PTAFR, PTBP1, PTBP2, PTCH1, PTEN, PTF1A, PTGDR, PTGDR2, PTGDS, PTGER1, PTGFR, PTGFRN, PTGIR, PTGS1, PTGS2, PTH, PTK2, PTK2B, PTOV1,
PTP4A3, PTPA, PTPN1, PTPN11, PTPN13, PTPN22, PTPN6, PTPN7, PTPRC, PTPRF, PTPRG, PTPRJ, PTPRZ1, PTX3, PVR, PYGM, PYGO1, PYGO2, PYY, QTRT1, RAB1A, RAB21, RAB27A, RAB6B, RAB8A,
RABL6, RAC1, RAC2, RAD18, RAD21, RAD23A, RAD51D, RAD54L, RAD9A, RAF1, RAG1, RAG2, RAMP1, RAN, RANBP1, RANBP2, RANBP9, RAP1GDS1, RAPGEF1, RAPSN, RARA, RARB, RARG, RARRES1, RARRES2,
RASA1, RASD2, RASGRF1, RASGRP4, RASSF1, RASSF3, RASSF6, RB1, RBBP4, RBFOX2, RBM10, RBM14, RBM15, RBM28, RBM4, RBM42, RBM7, RBP1, RBP4, RBSN, RCC1, RCOR1, RDH12, RDX, RECK,
RECQL4, REG3A, REL, RELA, RELN, REN, RET, RETN, RFTN1, RFX1, RFX6, RGL2, RGN, RGS10, RGS16, RGS17, RGS2, RGS4, RHBG, RHCG, RHEB, RHEBL1, RHO, RHOA, RHOQ,
RHOV, RHOXF2, RIC8A, RICTOR, RIGI, RIN1, RINT1, RIPK1, RIPK3, RLN1, RLN2, RLN3, RMDN3, RND1, RND3, RNF115, RNF168, RNF2, RNF20, RNF24, RNF31, RNF41, RNF43, RNF8, RNU6-1,
RNU6-6P, ROBO1, ROCK1, ROCK2, ROR1, ROR2, RORA, RORC, RP2, RPA1, RPA2, RPGR, RPGRIP1L, RPL11, RPS16, RPS27L, RPS5, RPS6KB1, RPS9, RPSA, RPTOR, RRAS, RRM1, RSAD2, RSPO2,
RTN4, RTN4R, RUBCN, RUNX1, RUNX1T1, RUNX2, RUNX3, RUSC1, RUVBL2, RXFP1, RXFP2, RXFP3, RXRA, RXRB, RYR1, RYR2, S100A1, S100A12, S100A4, S100A6, S100A7, S100A8, S100A9, S100B, S1PR1,
S1PR2, SAA1, SACS, SAE1, SAFB, SAFB2, SAG, SAMHD1, SARNP, SASS6, SAT1, SBDS, SBF2, SCARB1, SCARB2, SCGB1A1, SCGB3A1, SCGN, SCML2, SCN1A, SCN5A, SCN9A, SCO1, SCO2, SCP2,
SCRIB, SDC1, SDC2, SDC3, SDC4, SDCBP, SDHD, SELE, SELL, SELP, SELPLG, SEMA3A, SEMA3C, SEMA3E, SEMA3F, SEMA4D, SEMA7A, SEMG1, SEMG2, SERPINA1, SERPINA5, SERPINB5, SERPINB9, SERPINE1, SERPINF1,
SERPING1, SERPINH1, SERPINI1, SET, SETD2, SETMAR, SETX, SFN, SFPQ, SFTPA1, SFTPA2, SFTPB, SFTPC, SFTPD, SGCA, SGCG, SGK1, SGK3, SGO1, SH2D1A, SH3GL1, SHANK3, SHC1, SHH, SHOX,
SIGMAR1, SIM2, SIRPA, SIRT1, SIRT2, SIRT3, SIX6, SKI, SKIL, SKP1, SKP2, SLAMF1, SLAMF6, SLAMF7, SLC11A1, SLC12A2, SLC12A4, SLC12A5, SLC12A6, SLC12A7, SLC16A2, SLC16A4, SLC17A7, SLC18A3, SLC1A1,
SLC1A2, SLC1A3, SLC22A1, SLC22A2, SLC22A3, SLC22A8, SLC25A15, SLC25A2, SLC25A25, SLC25A4, SLC25A6, SLC26A3, SLC26A4, SLC26A5, SLC26A9, SLC28A1, SLC28A2, SLC29A1, SLC2A1, SLC2A11, SLC2A2, SLC2A3, SLC2A9, SLC30A1, SLC30A10,
SLC30A8, SLC32A1, SLC34A1, SLC34A3, SLC35B2, SLC35B3, SLC38A2, SLC39A1, SLC39A14, SLC40A1, SLC41A1, SLC45A3, SLC4A1, SLC4A4, SLC5A1, SLC5A2, SLC5A8, SLC67A1, SLC6A2, SLC6A3, SLC6A4, SLC6A8, SLC7A5, SLC7A6, SLC7A7,
SLC7A9, SLC9A1, SLC9A3, SLCO1B1, SLCO1B3, SLCO2A1, SLIT3, SLU7, SMAD2, SMAD3, SMAD4, SMAD7, SMARCA1, SMARCA2, SMARCA4, SMARCB1, SMN1, SMYD2, SNAI1, SNAI2, SNAI3, SNCA, SNCAIP, SNCB, SNCG,
SNORD115-1, SNRPB, SNW1, SNX9, SOAT1, SOCS1, SOCS3, SOD1, SOD2, SOD3, SORL1, SORT1, SOS1, SOST, SOX10, SOX18, SOX2, SOX9, SP1, SP100, SP3, SP7, SPAG1, SPARC, SPDEF,
SPDL1, SPHK1, SPHK2, SPINT1, SPIRE1, SPN, SPOP, SPP1, SPPL3, SPRED1, SPRED2, SPTA1, SPTB, SPTBN5, SQSTM1, SRA1, SRC, SRD5A2, SREBF1, SREBF2, SREK1, SRGAP1, SRI, SRPK1, SRSF7,
SRXN1, SST, SSTR2, SSTR5, ST13, ST14, ST2, ST3GAL1, ST6GAL1, STAG2, STAR, STARD13, STARD3, STAT1, STAT2, STAT3, STAT4, STAT5A, STAT5B, STAT6, STATH, STIM1, STIM2, STK11, STK38,
STK39, STOML2, STRA13, STUB1, STX2, SUFU, SULF2, SULT2A1, SUMO1, SUMO2, SUV39H1, SUV39H2, SVEP1, SYK, SYNE1, SYNE2, SYNGR1, SYNRG, SYVN1, TAAR1, TAAR2, TAC1, TACR1, TACR2, TACSTD2,
TAF1, TAF7, TAFAZZIN, TAL1, TAOK2, TAPBP, TARDBP, TAS1R3, TBK1, TBL1X, TBL1XR1, TBP, TBX21, TBX5, TBXA2R, TBXT, TCF12, TCF7, TCF7L2, TCN2, TDO2, TDP2, TEK, TERC, TERF2,
TERT, TET2, TF, TFAP2A, TFF1, TFF2, TFPI, TFPI2, TFR2, TFRC, TGFA, TGFB1, TGFB3, TGFBI, TGFBR1, TGFBR2, TGFBR3, TGM2, TGOLN2, TH, THBD, THBS1, THPO, THRA, THRB,
TIAM1, TIE1, TIMELESS, TIMM23, TIMP1, TIMP2, TIMP3, TIPIN, TIRAP, TJP1, TK2, TLN1, TLN2, TLR2, TLR3, TLR4, TLR5, TLR7, TLR8, TLR9, TLX2, TM2D1, TM4SF1, TMC6, TMC8,
TMPRSS11E, TMPRSS13, TMPRSS2, TMPRSS3, TMSB10, TMSB4X, TNF, TNFRSF10A, TNFRSF10B, TNFRSF11A, TNFRSF11B, TNFRSF12A, TNFRSF13B, TNFRSF13C, TNFRSF14, TNFRSF17, TNFRSF18, TNFRSF1A, TNFRSF1B, TNFRSF4, TNFRSF6B, TNFRSF9, TNFSF10, TNFSF11, TNFSF12,
TNFSF13, TNFSF13B, TNFSF15, TNFSF18, TNFSF9, TNIP1, TNK2, TNKS, TNNI3, TNNT2, TNRC6A, TNRC6B, TNRC6C, TOMM20, TOMM22, TOP1MT, TOP2A, TOP2B, TOPBP1, TOR1A, TP53, TP53AIP1, TP53BP1, TP63, TP73,
TPBG, TPH1, TPH2, TPI1, TPM2, TPO, TPR, TPSAB1, TRA, TRADD, TRAF1, TRAF2, TRAF3IP2, TRAF6, TRAP1, TRD, TREM1, TREM2, TRG, TRHR, TRIM21, TRIM25, TRIM28, TRIM63, TRIT1,
TRPA1, TRPC3, TRPC6, TRPM2, TRPM3, TRPM8, TRPV1, TRPV4, TRPV5, TRPV6, TSC1, TSC2, TSHR, TSLP, TSPAN9, TSPO, TTC5, TTN, TTR, TUB, TUBA1A, TUBB, TULP1, TWIST1, TWNK,
TXK, TYR, TYRO3, TYROBP, UBA1, UBA2, UBA52, UBA6, UBE2D1, UBE2E1, UBQLN1, UBR1, UBXN2B, UCHL1, UCP2, UGT1A1, UGT1A10, UGT1A8, UGT1A9, UGT2B15, UGT2B17, UHRF2, UMOD, UNC5B, UNC93B1,
UPF2, UPK1B, USF1, USF2, USH2A, USP6, VAC14, VANGL1, VANGL2, VAPA, VAPB, VASH1, VASH2, VCAM1, VCAN, VCL, VCP, VDR, VEGFA, VEGFB, VEGFC, VEGFD, VHL, VIL1, VILL,
VIM, VIP, VIPAS39, VIPR2, VKORC1, VLDLR, VPREB1, VPS45, VPS4A, VPS4B, VSIG4, VTCN1, VWF, WAS, WASF1, WASF2, WASF3, WDR36, WDR83, WFDC2, WFS1, WHRN, WIF1, WNK1, WNK4,
WNT1, WNT2, WNT3A, WNT4, WNT5A, WRN, WT1, WWC1, WWOX, WWTR1, XAF1, XBP1, XCR1, XDH, XIAP, XIRP1, XPA, XPC, XPO1, XPO5, XRCC1, XRCC3, XRCC4, XRCC6, XRN2,
XYLT2, YAP1, YBX1, YWHAZ, YY1, YY1AP1, ZAP70, ZBTB14, ZBTB16, ZBTB17, ZBTB7A, ZDHHC13, ZDHHC17, ZEB1, ZEB2, ZFYVE26, ZG16B, ZIC1, ZIC3, ZNF185, ZNF335, ZNF468, ZNF521, ZNF689, ZNRF1,
ZNRF2, ZNRF3, ZP2

Gene list: their
